Organism: Homo sapiens
Source: Gene Ontology annotations
Aspect: biological process
Evidence codes: IBA biological aspect of ancestor; IMP mutant phenotype; ISS sequence or structural similarity

Genes annotated directly (2):
- C2CD5 (C2 calcium dependent domain containing 5): involved in, IMP PMID:21907143; IBA
- RTN2 (reticulon 2): acts upstream of or within, ISS

Further genes annotated to more specific terms (59):
- GRPEL1 (GrpE like 1, mitochondrial)
- PEX6 (peroxisomal biogenesis factor 6)
- PEX14 (peroxisomal biogenesis factor 14)
- TOMM70 (translocase of outer mitochondrial membrane 70)
- SEC62 (SEC62 preprotein translocation factor)
- TOMM40L (translocase of outer mitochondrial membrane 40 like)
- HSPA9 (heat shock protein family A (Hsp70) member 9)
- TIMM23 (translocase of inner mitochondrial membrane 23)
- TOMM34 (translocase of outer mitochondrial membrane 34)
- USP9X (ubiquitin specific peptidase 9 X-linked)
- PEX7 (peroxisomal biogenesis factor 7)
- TOMM7 (translocase of outer mitochondrial membrane 7)
- ZFAND2B (zinc finger AN1-type containing 2B)
- DNLZ (DNL-type zinc finger)
- DNAJC19 (DnaJ heat shock protein family (Hsp40) member C19)
- SEC61B (SEC61 translocon subunit beta)
- SSR2 (signal sequence receptor subunit 2)
- SRP14 (signal recognition particle 14)
- TRAM1 (translocation associated membrane protein 1)
- PEX12 (peroxisomal biogenesis factor 12)
- HSPA4 (heat shock protein family A (Hsp70) member 4)
- GRPEL2 (GrpE like 2, mitochondrial)
- PEX5 (peroxisomal biogenesis factor 5)
- PEX16 (peroxisomal biogenesis factor 16)
- PEX26 (peroxisomal biogenesis factor 26)
- TOMM20L (translocase of outer mitochondrial membrane 20 like)
- SEC63 (SEC63 protein translocation regulator)
- PEX39 (peroxisomal biogenesis factor 39)
- SSR4 (signal sequence receptor subunit 4)
- SEC61A2 (SEC61 translocon subunit alpha 2)
- PEX2 (peroxisomal biogenesis factor 2)
- TIMM17A (translocase of inner mitochondrial membrane 17A)
- PEX13 (peroxisomal biogenesis factor 13)
- TIMM44 (translocase of inner mitochondrial membrane 44)
- PEX5L (peroxisomal biogenesis factor 5 like)
- TRAM2 (translocation associated membrane protein 2)
- TIMM50 (translocase of inner mitochondrial membrane 50)
- SSR3 (signal sequence receptor subunit 3)
- PEX1 (peroxisomal biogenesis factor 1)
- SRP54 (signal recognition particle 54)
- HSP90AA1 (heat shock protein 90 alpha family class A member 1)
- TOMM20 (translocase of outer mitochondrial membrane 20)
- TIMM23B (translocase of inner mitochondrial membrane 23 homolog B)
- TRIM37 (tripartite motif containing 37)
- LONP2 (lon peptidase 2, peroxisomal)
- SSR1 (signal sequence receptor subunit 1)
- SEC61G (SEC61 translocon subunit gamma)
- TOMM40 (translocase of outer mitochondrial membrane 40)
- SEC61A1 (SEC61 translocon subunit alpha 1)
- SAMM50 (SAMM50 sorting and assembly machinery component)
- ROMO1 (reactive oxygen species modulator 1)
- DNAJC15 (DnaJ heat shock protein family (Hsp40) member C15)
- PEX10 (peroxisomal biogenesis factor 10)
- PAM16 (presequence translocase associated motor 16)
- TIMM17B (translocase of inner mitochondrial membrane 17B)
- TIMM21 (translocase of inner mitochondrial membrane 21)
- TRAM1L1 (translocation associated membrane protein 1 like 1)
- TOMM22 (translocase of outer mitochondrial membrane 22)
- HSPA5 (heat shock protein family A (Hsp70) member 5)

GO term: intracellular protein transmembrane transport
The directed movement of proteins in a cell, from one side of a membrane to another by means of some agent such as a transporter or pore.
Identifier: GO:0065002
Synonyms: intracellular membrane translocation of a protein; intracellular protein membrane transport; intracellular protein transport across a membrane
Parent terms: is a intracellular protein transport; is a protein transmembrane transport
Child terms with annotated genes: SRP-dependent cotranslational protein targeting to membrane, translocation (10); protein import into peroxisome matrix, translocation (5); post-translational protein targeting to membrane, translocation (11); protein transmembrane import into intracellular organelle (42)
